Relations of Homo sapiens EPHA5 in curated interaction databases, through Pathway Commons

EPHA5 interacts with ACBD3 (IntAct/BioGRID) [PMID 35384245]; ACOT2 (IntAct/BioGRID) [PMID 35384245]; AGFG1 (IntAct/BioGRID) [PMID 35384245]; ALDH3A2 (IntAct/BioGRID) [PMID 35384245]; ANKRD13A (IntAct/BioGRID) [PMID 35384245]; APPL1 (IntAct/BioGRID) [PMID 35384245]; ARCN1 (IntAct/BioGRID) [PMID 35384245]; ARHGAP39 (IntAct/BioGRID) [PMID 35384245]; ASNS (IntAct/BioGRID) [PMID 35384245]; ATP5PO (IntAct/BioGRID) [PMID 35384245]; BANF1 (IntAct/BioGRID) [PMID 35384245]; BRK1 (IntAct/BioGRID) [PMID 35384245]; BSG (IntAct/BioGRID) [PMID 35384245]; C1orf226 (IntAct/BioGRID) [PMID 35384245]; C22orf42 (BioGRID) [PMID 33961781]; CALM1 (BioGRID) [PMID 35384245]; CALM2 (IntAct/BioGRID) [PMID 35384245]; CALM3 (BioGRID) [PMID 35384245]; CDC37 (IntAct/BioGRID) [PMID 35384245]; CDC42 (BioGRID) [PMID 31871319]; CDCA3 (IntAct/BioGRID) [PMID 35384245]; CDK5RAP3 (IntAct/BioGRID) [PMID 35384245]; CLCC1 (IntAct/BioGRID) [PMID 35384245]; CLINT1 (IntAct/BioGRID) [PMID 35384245]; CPD (IntAct/BioGRID) [PMID 35384245].
EPHA5 interacts with CST9L (BioGRID) [PMID 33961781]; CTNNB1 (IntAct/BioGRID) [PMID 35384245]; DLG1 (IntAct/BioGRID) [PMID 35384245]; DSC2 (IntAct/BioGRID) [PMID 35384245]; DSG2 (IntAct/BioGRID) [PMID 35384245]; DUSP21 (BioGRID) [PMID 28065597]; EFNA1 (BIND/HPRD) [PMID 8755474]; EFNA2 (HPRD) [PMID 10531456]; EFNA3 (BIND/HPRD) [PMID 8755474, 10516308]; EFNA4 (BIND/HPRD) [PMID 8755474, 10607706]; EFNA5 (BIND/IntAct/BioGRID/HPRD) [PMID 8755474, 10531456, 33961781, 35384245]; EFNB2 (IntAct/BioGRID) [PMID 26186194, 28514442, 33961781]; EHBP1 (IntAct/BioGRID) [PMID 35384245]; EPHA2 (IntAct/BioGRID) [PMID 35384245]; EPHA3 (IntAct/BioGRID) [PMID 35384245]; EPHB4 (IntAct/BioGRID) [PMID 35384245]; ERBB2 (BioGRID) [PMID 30898150]; ERBIN (IntAct/BioGRID) [PMID 35384245]; ESYT1 (IntAct/BioGRID) [PMID 35384245]; FAM135A (IntAct/BioGRID) [PMID 35384245]; FAM171A1 (IntAct/BioGRID) [PMID 35384245]; FAM171A2 (IntAct/BioGRID) [PMID 35384245]; FAM91A1 (IntAct/BioGRID) [PMID 35384245]; FBXO2 (BioGRID) [PMID 33961781]; FCHO2 (IntAct/BioGRID) [PMID 35384245].
EPHA5 interacts with FLOT2 (IntAct/BioGRID) [PMID 35384245]; FTSJ1 (IntAct/BioGRID) [PMID 35384245]; FYN (IntAct) [PMID 31413325]; GAB1 (IntAct/BioGRID) [PMID 35384245]; GGA3 (IntAct/BioGRID) [PMID 35384245]; GNB1 (IntAct/BioGRID) [PMID 35384245]; GOPC (IntAct/BioGRID) [PMID 35384245]; GORASP2 (IntAct/BioGRID) [PMID 35384245]; GRB2 (IntAct/BioGRID) [PMID 35384245]; HADHA (IntAct/BioGRID) [PMID 35384245]; HGS (IntAct/BioGRID) [PMID 35384245]; HSPA1A (BioGRID) [PMID 35384245]; HSPA1B (BioGRID) [PMID 35384245]; HSPA7 (BioGRID) [PMID 35384245]; JUP (IntAct/BioGRID) [PMID 35384245]; KIDINS220 (IntAct/BioGRID) [PMID 35384245]; LIN7C (IntAct/BioGRID) [PMID 35384245]; LRBA (IntAct/BioGRID) [PMID 35384245]; MAP4K4 (IntAct/BioGRID) [PMID 35384245]; MAP4K5 (IntAct/BioGRID) [PMID 35384245]; MB21D2 (IntAct/BioGRID) [PMID 35384245]; MINK1 (IntAct/BioGRID) [PMID 35384245]; MYO6 (IntAct/BioGRID) [PMID 35384245]; NCK1 (IntAct/BioGRID) [PMID 35384245]; NDUFS1 (IntAct/BioGRID) [PMID 35384245].
EPHA5 interacts with NEDD4 (BioGRID) [PMID 19953087]; NFKB1 (IntAct) [PMID 25609649]; NIBAN2 (IntAct/BioGRID) [PMID 35384245]; NISCH (IntAct/BioGRID) [PMID 35384245]; NOS1AP (IntAct/BioGRID) [PMID 35384245]; NOTCH2 (IntAct/BioGRID) [PMID 35384245]; NRSN1 (BioGRID) [PMID 33961781]; NTPCR (IntAct/BioGRID) [PMID 35384245]; NUDT19 (IntAct/BioGRID) [PMID 35384245]; NUMB (IntAct/BioGRID) [PMID 35384245]; NUP155 (IntAct/BioGRID) [PMID 35384245]; OCRL (IntAct/BioGRID) [PMID 35384245]; PACSIN2 (IntAct/BioGRID) [PMID 35384245]; PAK2 (IntAct/BioGRID) [PMID 32707033]; PARD3 (IntAct/BioGRID) [PMID 35384245]; PDXDC1 (IntAct/BioGRID) [PMID 35384245]; PDZD11 (IntAct/BioGRID) [PMID 35384245]; PEAK1 (IntAct/BioGRID) [PMID 35384245]; PICALM (IntAct/BioGRID) [PMID 35384245]; PIK3R1 (IntAct/BioGRID) [PMID 35384245]; PIK3R2 (IntAct/BioGRID) [PMID 35384245]; PIK3R3 (IntAct/BioGRID) [PMID 35384245]; PKHD1 (BioGRID) [PMID 35384245]; PKM (IntAct) [PMID 24606918]; PKP2 (IntAct/BioGRID) [PMID 35384245].
EPHA5 interacts with PKP4 (IntAct/BioGRID) [PMID 35384245]; PLEKHA1 (IntAct/BioGRID) [PMID 35384245]; PLEKHA5 (IntAct/BioGRID) [PMID 35384245]; POLDIP3 (IntAct/BioGRID) [PMID 35384245]; PRC1 (BioGRID) [PMID 31586073]; PRKCI (IntAct/BioGRID) [PMID 35384245]; PTPN1 (IntAct/BioGRID) [PMID 35384245]; PTPN11 (IntAct/BioGRID) [PMID 35384245]; PTPN13 (IntAct/BioGRID) [PMID 35384245]; RAC1 (BioGRID) [PMID 31871319]; RAC2 (BioGRID) [PMID 31871319]; RAC3 (BioGRID) [PMID 31871319]; RDX (IntAct/BioGRID) [PMID 35384245]; RHOB (BioGRID) [PMID 31871319]; RHOC (BioGRID) [PMID 31871319]; RHOD (BioGRID) [PMID 31871319]; RHOG (BioGRID) [PMID 31871319]; ROR2 (IntAct/BioGRID) [PMID 35384245]; SCO2 (IntAct/BioGRID) [PMID 35384245]; SEC23A (IntAct/BioGRID) [PMID 35384245]; SEC23B (IntAct/BioGRID) [PMID 35384245]; SEC24A (IntAct/BioGRID) [PMID 35384245]; SEC24B (IntAct/BioGRID) [PMID 35384245]; SEPTIN10 (IntAct/BioGRID) [PMID 35384245]; SEPTIN6 (IntAct/BioGRID) [PMID 35384245].
EPHA5 interacts with SHC1 (IntAct/BioGRID) [PMID 35384245]; SLC1A5 (IntAct/BioGRID) [PMID 35384245]; SLC22A8 (BioGRID) [PMID 33961781]; SLC38A1 (IntAct/BioGRID) [PMID 35384245]; SLC39A7 (IntAct/BioGRID) [PMID 35384245]; SLC6A15 (IntAct/BioGRID) [PMID 35384245]; SMAP2 (IntAct/BioGRID) [PMID 35384245]; SNAP29 (IntAct/BioGRID) [PMID 35384245]; SNX2 (IntAct/BioGRID) [PMID 35384245]; SNX6 (IntAct/BioGRID) [PMID 35384245]; STAM (IntAct/BioGRID) [PMID 35384245]; STAM2 (IntAct/BioGRID) [PMID 35384245]; STAT3 (BioGRID) [PMID 15485908]; TBC1D22B (IntAct/BioGRID) [PMID 35384245]; TNIK (IntAct/BioGRID) [PMID 35384245]; TRAF2 (IntAct/BioGRID) [PMID 30561431]; TRAPPC4 (IntAct/BioGRID) [PMID 35384245]; TRAPPC5 (IntAct/BioGRID) [PMID 35384245]; TSPAN3 (IntAct/BioGRID) [PMID 26186194, 28514442, 33961781]; UNC5B (IntAct/BioGRID) [PMID 35384245]; USP6NL (IntAct/BioGRID) [PMID 35384245]; VANGL1 (IntAct/BioGRID) [PMID 35384245]; VAPB (IntAct/BioGRID) [PMID 35384245]; WDR6 (IntAct/BioGRID) [PMID 35384245]; ZFYVE16 (IntAct/BioGRID) [PMID 35384245].